hsa-miR-590-3p
Homo sapiens, DIANA-TarBase v9

Targets supported by Chimeric fragments (4):
EXOC8, HOXB2, STK4, TNRC6C

Targets supported by HITS-CLIP (11):
CUL4A USP38 RPGRIP1L ZFAND3 COL5A1 ZW10 EPB41L1 RIMS2 NFIL3 ITGA6 HACD2

Targets supported by HITS-CLIP, PAR-CLIP (3):
- CPEB2 (cytoplasmic polyadenylation element binding protein 2)
- FAM120A (family with sequence similarity 120 member A)
- WDR26 (WD repeat domain 26)

Targets supported by PAR-CLIP (729):
TCF20, NEK2, NCOA2, ABHD17B, MCM8, PSMC5, CELF1, RAB8A, LCOR, SEC24B, NSUN2, ATOSA, POLR1F, SMAD5, GUF1, ARID5B, LRRC8D, OXNAD1, RIT1, ELP2, MOSPD2, PRRC2C, XRCC5, REST, MYO5A,
SESN3, PUS7L, UGGT1, NOC3L, ANKRD28, OSBPL8, PRPF3, FH, DNAJC2, BCL9, OXR1, SBNO1, GANC, YME1L1, CAPZA2, TAF9B, PDZD8, RAB8B, NFIA, EIF5B, LUC7L2, LPP, PRKAB2, STAG2, SP1,
DOCK11, C6orf136, PCNX3, VCPIP1, GNA13, RHOA, PDE4B, KHDRBS1, ZFHX4, EIF4A2, PTPN3, CENPL, FAT1, CCNC, NR3C1, MTFR1, C18orf54, NEMF, NAA16, DNM2, FANCD2, PPIL1, LIN54, HERPUD1, MRPL11,
ITGB1, RRM1, ECPAS, CAND1, FOXA1, ALDH18A1, TNPO1, ADAT2, FOXK2, EIF2AK4, WASF3, HTT, RPS20, ZNF518A, TTC39A, NCOA6, ILRUN, PNPLA6, ARL6IP1, PPIL4, HSPD1, SPIN1, SIAH2, SCAF11, XBP1,
COPS2, AP3B1, THAP5, PCNA, SPG21, ARL5B, RAD1, TTI1, TAF9, MCMBP, ASH1L, ANP32E, CDH8, MTF2, TUBGCP2, DST, SF3B1, SP3, WASL, PTPRJ, MDM4, GDI2, ANP32A, UBR3, SLC12A2,
UBR5, ARHGAP12, CLTC, SLC25A33, SMARCA2, HMGA2, ARHGAP17, PDE4DIP, IPO7, ELP1, MSL3, NFIX, XRCC6, TAB3, ERBIN, ZBTB7A, CENPQ, BTG1, EIF5, RFC1, NCKAP1, CBFB, PLXDC2, EPHA7, CD164,
RTN4, CCT3, ANTXR2, RAD21, GATAD2B, FBXL18, KPNA2, TARS1, BRMS1L, HNRNPA0, LAMB1, RANBP2, MARCKS, HSPA13, STYX, BTAF1, TYMS, FMR1, PLS3, GNA12, PSMD13, PKN2, DSG2, POLR3G, KRAS,
PNN, CACYBP, FYCO1, KMT5A, RBM34, HOXD13, TET2, CPEB4, SLIRP, ERCC6L, PREPL, DAG1, PRR12, TRIB1, CCNK, PPP2R5E, GMCL1, COPZ1, LOC128125822, CCNB1, RBM41, CHD8, PIK3CA, MCM4, RAB5IF,
SEC62, THAP1, USP31, GLO1, BTG2, RBBP5, ZNF462, CSTF1, AKIRIN1, SGPP1, RELCH, SLC5A3, NSD2, KLHL28, ARL8B, RBBP6, PPP6R3, MRPL9, CREG1, LMAN1, ARHGAP35, MROH6, UBR7, SCRN1, PPP2R5A,
GID4, PEG10, ZNF92, STK38L, RTN3, GDE1, MT-ND3, MOB4, SNX14, PIP4P2, NOPCHAP1, TM9SF3, CCT6A, ZNF292, KRABD2, RORA, HMMR, CBX1, NAP1L1, SRRM2, POLL, NDUFA8, VPS13B, TRUB1, PHF6,
AMER1, ATP1B1, ATL2, PCGF5, PPTC7, INTS4, SOX4, METTL6, DHX9, TMPO, PCBP2, CAP1, NAV2, USP7, ATIC, C11orf58, NUDCD1, WAC, ZHX1, PTPRS, OAS2, XPO1, PPP2R2A, NUDT21, IMMT,
RPA1, ORMDL1, AZIN1, PHF2, ARHGAP5, GSK3B, ZFHX3, EIF2B1, PSME4, MOB1A, CUL5, DNAJC3, CSTF3, CASP1, ETV6, UBE2W, ZBTB10, MKNK2, SPTAN1, YARS1, VPS13A, SLC38A2, CAPRIN2, SFMBT1, TOB1,
C1QL1, RNF126, KAT2B, FBXW7, TERF2IP, AGO2, NARS1, SUB1, SCARB2, CLOCK, PCNP, NOL11, GOLGA4, RFX7, ANXA3, SETD5, ZNF143, RAB22A, POGZ, LRRC58, B3GNT2, USP10, ATP10A, RPL37A, HSPA8,
CALR, DDX6, SRSF2, PRDM1, PRC1, ACTN1, ZMYM2, PTBP3, TMBIM6, IWS1, RRAGC, WNK1, TRIM3, PUM2, NR1D2, BCL2L2, RNF111, MTDH, TASOR2, VPS26C, CCNT1, USP9X, NEIL3, PPP1CC, TKT,
PAWR, AKR1A1, RIPK2, ERC1, NRDC, LIN28B, EIF3J, TNRC6A, EYA3, PDIA3, DCTN5, HSP90AA1, PRNP, CHD7, MALT1, RAB11FIP2, BCL11A, KMT2C, SLC25A3, MEX3C, G3BP1, ARPP19, GULP1, SAP18, UBE4A,
CANX, ADAM10, FAF2, MTREX, ATP6V1E1, NFIB, NDC80, LYSMD3, NUFIP2, FEM1C, FBN1, MED13, ARL13B, PEX19, TAB2, AGFG1, MAGT1, PICALM, ZNF723, HNRNPU, MRPS22, PDS5B, TBL1XR1, SLC25A32, SEMA6A,
RETREG1, BTBD3, PSMA5, NDC1, EP400, MASTL, TMEM245, KIAA0232, SNX13, PSMD11, IFT57, TRIP12, NUCLEOLIN, MIER1, CLIP1, USPL1, RNF38, NUCKS1, PLK4, MRRF, HUWE1, SEPTIN7, SYBU, LRP12, ZBTB43,
TCERG1, ATP5F1C, QKI, JMY, PPP4R2, DDX3X, MAP3K2, AEBP2, POLR1D, CAPZA1, CCDC117, OTULIN, RANBP9, STAT3, MAN2A1, TMED8, RP2, CRKL, INO80E, SORBS3, RBM27, WDR44, RAPGEF2, KHSRP, RIOK2,
KAT6A, PFN2, RPS15A, FYTTD1, CDC50A, UBE2D1, CDKN1B, SNX27, CSE1L, PURB, ZFP91, DYRK2, KMT2D, IFT80, KPNB1, DYRK1A, ITSN1, PURA, KMT5B, FMNL2, SLC35A1, PTAR1, CEP135, PPP1R7, MSANTD7,
TMED7, EIF4B, TMEM87A, DICER1, DNAJB9, CENPF, FIBP, TATDN1, SF3B4, CALM2, MAPK9, EXOSC10, CD44, LGR4, CREBL2, RPL38, SNX16, JMJD1C, CDK13, UBE2K, STAT6, DR1, NSD1, NAA15, NOTCH2,
IL4R, FIGN, AHNAK, G3BP2, SPRED1, USP15, SYNCRIP, DAXX, RAB2A, PLEKHA1, JADE1, UBE2E1, RBM39, PUM1, BBX, YIPF2, RIC1, CLCC1, BTG3, TNN, BCL9L, SIPA1L1, ACIN1, MAFK, OGT,
RIN3, SSB, PTEN, CNOT11, ZNF609, OGFRL1, MAGOHB, DCAF1, CCT8, TXNL4A, NASP, MATR3, ZFP36L1, HSP90B1, MSL2, EXOC4, TRAPPC8, EIF5A, SET, JMJD6, PAXBP1, YTHDF3, CHD9, RACGAP1, CCNT2,
SETD2, SIX4, TCP1, HSPE1, KPNA1, TMA16, RAB11FIP1, HNRNPR, PNRC1, TTC7A, GID8, SERBP1, TRPC1, EFR3A, MYL12A, RLIM, SP4, AMD1, GNPTAB, NDUFS2, UGCG, HERPUD2, PTBP2, PAPOLA, GALNT10,
KDELR2, ZNF207, CHD1, TP53INP1, MCM7, TAOK1, YY1, AFF4, DNMBP, PRKAR1A, FYN, LRRN1, MED13L, ZNF148, BRIP1, FNDC3A, MAPK1IP1L, DNAJC7, RAB21, SCD, GATA6, CFL2, CRK, ADGRG6, TM9SF2,
EIF3A, ALG13, ARFIP1, EIF4G1, FNBP4, PCBP1, HIVEP2, RDX, CHM, ANKRD44, C5orf15, LARP4B, E2F7, SEC11A, HCFC2, ASXL1, NUP58, ATF2, SMC4, LIMCH1, U2SURP, NAA60, SMG5, CORO1C, PSMB1,
TTC17, ZFX, SMCHD1, PDE7B, CDKN1A, MKRN2, BNIP2, ERRFI1, H2AZ1, RREB1, PPP3CB, TMSB10, MAGOH, EFCAB14, TENT4A, FLVCR1, TTN, IBTK, ZFR, MBNL1, RORB, TRIM33, RIF1, BTK, PPP4R3A,
RC3H2, CCDC106, LATS2, SFPQ, NPTN, MBNL2, HCFC1, STAMBP, HSP90AB1, ATXN7L1, TRIM36, PHAF1, ARCN1, EXTL3, SLC7A14, PTPN4, CREBZF, MLN, ODC1, GLCCI1, MMP24, RB1, TASOR, SON, SLC2A1,
REV3L, BRK1, MSANTD3, KLF6, SLC39A10, LYPLA2, RBIS, FZD6, PIK3CB, IKZF2, PPM1A, EIF4A1, ZYG11B, SENP5, FAM135A, CHIC1, CHCHD3, ERCC3, YWHAE, CARNMT1, SLK, PGRMC1, PTCH1, NUP188, USP42,
HNRNPD, MEF2C, RBBP7, TANC1, HNRNPF, PDCD2, ARIH1, SHCBP1, ZFYVE26, ZNF678, LDHB, MAVS, CREBRF, SEC31A, AIMP1, CERT1, GOSR2, DEK, LARP4, FTL, PPP2R2D, PTMA, WDR37, IPO11, BTBD7,
RTCA, ACACA, ASPM, IFNGR2

Targets supported by PAR-CLIP, qCLASH (2):
HECTD1, RMND5A

Targets supported by qCLASH (3):
- PPP1CB (protein phosphatase 1 catalytic subunit beta)
- GSK3A (glycogen synthase kinase 3 alpha)
- PRKAA1 (protein kinase AMP-activated catalytic subunit alpha 1)
